Organism: Homo sapiens
Source: Harmonizome dataset Allen Brain Atlas Prenatal Human Brain Tissue Gene Expression Profiles
Set type: tissue
Association: gene-tissue associations by differential expression of gene across tissues
Measurement: gene expression by microarray

High expression (1638):
ABHD12B, GP5, CLPSL1, IL18R1, CSAG1, UBE2E3, TAFA4, ACHE, NABP2, ARX, SVOPL, ATP6V0A4, CHST7, ZNF672, NSUN5P2, NEU3, TMEM120A, PRKAA2, ATP5PDP3, RGS13, MRPL41, ATP5MC1P5, DIPK1B, VEGFB, SPIN2B,
GPX4, NSUN5P1, MCRIP2, MARCHF2, LINC02901, HTR7, CLCNKB, ZDHHC24, TRAPPC2L, SYT17, CEND1, PARD6A, CFAP68, ONECUT1, THAP4, LOC554207, DNAJC4, LRATD1, MRGPRD, NUDT14, CIB2, GPR156, CEACAM20, C8G, CSAG4,
TNFSF12, ATXN3, TNNC1, HAGHL, NDUFA13, C1orf122, CABLES2, PDK3, COMMD9, REG4, COX5A, ITGA3, AKAP19, LYNX1, LOC389834, ADARB2, AGBL5, EPS8L2, GLIS2, ZSCAN1, ENHO, NTAN1, CMTM1, LOC100129434, TUSC2,
VAMP2, INAFM1, ALDOA, MZT2B, KCTD17, JAZF1, MRPL12, KRT19, FAR2P1, MICOS13, LIN7B, LHFPL3, LOC644662, GPR162, NDUFB7, RABAC1, COX6B1, OR5F1, TSPAN17, MIGA2, FASTK, MSTO1, NOG, MUC3A, LOC494141,
HMOX2, SPATA20, PLEKHJ1, MRPS24, RPS6KA4, GAMT, DRP2, PNOC, TRPT1, VGF, CARD19, KCNQ2, SMCO2, MRPL15, DHRS13, ANKS3, MAPK10, FHIP1A, ATP5MF, RFPL3, HSPBP1, CRIP3, VPREB3, EMC9, RESP18,
HES7, SLC27A5, TTC9B, HTR7P1, TIRAP, ABCG5, TDRD12, SLC34A2, GAL3ST1, CSDC2, TLE2, NECAB3, SDCBP2, PPARGC1A, LUZP2, DGCR6L, ATP10B, ARHGDIG, COX8A, IRAG1-AS1, PLCH1, GOT1, CRYBB3, NDUFAF4, UQCR11,
NDUFS8, SHROOM2, JMJD1C-AS1, NOXA1, LCE6A, ATP5MC1, CDH8, TAMM41, ISOC2, PSMB10, RITA1, SHC2, TRIM50, PPP1R11, LKAAEAR1, N4BP3, SERHL2, SEMG2, MRPL2, MYL3, PLA2G15, PSORS1C2, B4GALT2, EVL, TMEM191B,
VPS9D1, RFPL1, DUSP15, OLFM3, KRT17, MIR22HG, OVGP1, AOC4P, URAD, DPH3, NICOL1, LRRC41, LAMTOR2, ASTE1, STAR, TPI1P2, ODAPH, HABP2, MRPS25, ZNF787, TRIM60, LMNTD2, SMARCD3, HCN4, NQO2,
WFDC1, SSTR4, COMTD1, SEC14L2, GAD2, PYY2, CISD3, RAP1GAP, SNPH, COX5B, RBM33, KLK4, COX6A1, SLC25A39, FAM219A, PGLYRP2, GADD45GIP1, SPIN2A, MGST3, FDX2, OTOS, ZNF593, GNAT2, ORAI2, BTBD16,
ZNF846, PWWP2B, TACO1, OPRL1, DYNLT2, SLC25A51, LOC729722, TTC39A, CPA5, KCNK4, OR1F2P, NUDT22, ALDH1B1, HLA-DRB1, BAALC, TRIM35, MAGEC2, C9orf50, CDH10, SEC61A2, CD1B, ZNF771, DEF8, FBXL9P, RELL2,
INTS15, MTRF1L, TPI1, TONSL, TMEM266, PAM16, IFNL2, KRT28, PRXL2B, POMC, YJEFN3, RARG, ASB15, CHCHD5, GPRC5D, HSD11B1L, CLEC2L, GNG3, RBAKDN, ST3GAL3, PARP6, VWC2L, REX1BD, SPMIP5, RASL10B,
ZNF774, PFKP, TMEM53, BMP8B, IYD, CHCHD6, ELOB, MET, WFDC2, YBX2, LBX1, ABLIM2, FTH1, SNX21, GSTT2, OR10A2, GNRH2, MRPL21, METTL26, SFTA3, HCP5B, CA9, LAMTOR4, NCKIPSD, PYGL,
NKX6-1, POFUT1, NDUFS7, EIF3J-DT, PRB4, AQP7, MID2, DGCR6, SLC25A51P1, SLC32A1, MFSD12, CIMIP7, MLXIPL, DGCR5, IL38, TMEM175, OPA3, KCNAB2, JAK3, PUSL1, GAS8-AS1, STK32A, LOC100129935, ALPP, DPH3P1,
RAB3IP, BMP15, TLE5, SHARPIN, KRTAP5-4, SLC34A3, RNF207, CXorf58, ANKRD13A, BRICD5, SNX20, SCN3B, LIN37, C3orf85, FBXO16, CATSPERZ, CFHR5, SLC22A10, FTMT, CYP46A1, LRRN1, PHPT1, ZNF579, DYRK4, HLA-DRB4,
RTN4RL1, VSIR, CACNG8, MYL6B, RASL11A, OR2B11, IRGC, PP14571, KCNH6, LMO7DN, FER1L4, SLAMF1, UBL4B, OGDHL, SMIM29, ADGRD1, EPDR1, GFER, CCDC70, MIA, NKX2-8, NDUFA8, LRRC36, UBE2F, ERN2,
UBE2MP1, ALCAM, KIZ, GJD3, HLA-DRB5, PCNX3, LRRC28, GABRA1, COMMD5, KRTAP6-1, CTIF, CABP5, RABGGTA, LOC439951, SLC50A1, OR5AP2, MRPL34, DLX3, PRADC1, OLA1, IFITM5, COX10, NPM2, LHX1, NR5A2,
GRM7, KLK13, NKX2-3, NF1, CD300LB, MYOG, WFDC10B, NRSN2, ATOX1, ADARB2-AS1, CYP11B1, LOC401480, JDP2, SRRM3, LOC400553, OR51Q1, CMC2, LOC729164, ZNF114, NKX2-2, FAM86JP, CRTC1, DHRS11, CBLN2, CIBAR1P2,
THEM4, C11orf24, TRNP1, AVPR2, SAMD11, MRPS11, PLPP7, LOC113230, SHISA4, PDXK, BCO2, FNDC10, DLST, XAGE2, FNDC11, NKX6-2, PCDH17, DRD2, SSTR3, NANOS3, TEX56P, HLCS, IRF8, GPX1, TMEM147,
RWDD2B, ASIC3, SHD, TMEM229B, PGAM1P5, TSLIG1, UQCC2, ACO2, HBQ1, DMD, ITIH3, SFRP5, MRPL52, MXRA7, USP17L25, EVC, GRIN2D, NDUFB8, LIMK1, UQCRHL, ANKRD30BP2, REEP6, LGR6, NLRP4, CIDECP1,
PMEPA1, PTGER1, DUOXA1, TMEM191C, LRRC24, COL27A1, SPRING1, SLC6A17, DICER1-AS1, AJAP1, UQCC1, LRRC37A3, TBX5, KCTD21, XCR1, RHOF, CFAP410, LOC100129455, NUDT16L1, COX7B, SMTNL1, IL18RAP, SULT1A3, TPTE, POLR2I,
OR6B3, TMEM160, GCHFR, ARTN, EFNB3, MINAR2, SHISAL2A, MGC15885, LGALS13, FTH1P20, TIMCC, USP35, CD8B, LDHD, LOC730098, CRYGN, SCNM1, DES, ALPG, ATP5MK, OR10H2, CDHR2, ATP5ME, LOC389607, MPP7,
CLTB, NAA38, NT5C3B, PRKAG2, DELEC1, GABRB2, PPP1R1A, ZNF319, ERAS, CISD1, PTMS, SH3PXD2B, PSMD12, SLC13A5, FAAP100, GK, TRIM62, MYBPC2, RAB15, KCNG4, CLEC4M, AQP7P1, CKMT1A, SPDYE3, LOC100289143,
CALM3, IL17RE, BAD, HCFC1R1, BORCS8, GPR142, CLUH, FARP1, WDR87, NOP10, TMCO6, CHCHD10, SYN1, RNF144B, SH3BGRL3, MME, TMEM191A, VAMP1, PNKD, PROC, TBC1D29P, ANTKMT, OR5L2, ATP5PD, ZNF580,
POLR2L, CIROZ, CD79A, AMBP, ZNF710, SMIM12, OR10H4, MAP3K11, OR2T6, ANKS1A, TNFRSF17, GJB3, NMB, ENO1, SMCR5, UQCRH, MAGEB18, IGF1, AQP2, RNF181, DPYS, MYG1, CIDEC, PLA2G5, TMUB1,
GPR78, ZFR2, GPR157, FGF7P3, ETNK2, GLRX2, NLRP9, GNG7, MRPL28, BBLN, EIF4E1B, MIR7-3HG, GPX1P1, POU6F2, MMP17, ADGRA1, MRPL35, STARD6, TAS2R41, NBEAL2, CCL16, HTR3C, SCO2, PTH1R, PAK6,
SEC16B, IHH, ATP5F1D, LOC100128775, ZNF470, INS, F2RL2, BDH1, DTNBP1, RHBDD3, SLC25A52, BOLA3, LINC00319, HCST, DMWD, MKKS, SMAD7, CACNB3, OR2T12, POLD4, IL10RA, IL17D, HMX3, GBA2, HYOU1,
PFDN6, NLGN4X, CYC1, UBE2M, PDIA2, RAMP2, PANK3, MOSPD3, ERCC2, NXNL1, ADAMDEC1, VSTM5, UQCC5, TEDC2, SLC25A22, GDPGP1, PVT1, UNC119, UBE2D4, LOC388955, ABHD11, KRTAP5-1, NDUFB1, BCAM, KRT81,
TRMU, SLC25A10, MYPOP, LY6G5C, VTI1B, PHLDA2, RSPH14, KCNC4, KRTAP19-8, TNXB, FSTL3, LRRC73, NPHS2, LZTS3, NDUFB10, MEA1, KLHL13, COMMD1, PFKFB4, EDARADD, TRPC2, MROH1, LCE1E, RNLS, TMEM52,
HTR1E, PODNL1, PDE4A, FITM1, TMEM151B, SMIM10L2B, OR7G3, MRPL27, ZFPM1, NENF, CYP2S1, HLA-DRB3, TMEM38A, ZNRF4, ZNF707, LOC100128239, MROH3P, P2RX3, RANGRF, RASAL2, UQCRC2, TMOD4, ABCG4, PRB1, LAMB3,
RTN3, TP73, UBXN6, LCE1C, TM7SF2, B3GAT1-DT, GOLT1A, NDUFB2, ALKBH6, ATP6V1F, IZUMO1, BCAR4, LOC440434, ACOT7, AKR1B10P1, RNASE13, PRKAR2A, CDIPTOSP, HDAC11, LOC100287852, TBXT, FGF7, NXF3, PAXX, SLC33A2,
ZDHHC8BP, CSAG3, SYNE4, CCNY, C8orf74, SLC7A8, HIC2, TNNT1, MT1E, FAAP20, FAM219B, MAP1LC3A, OTUD6A, LIN7A, DEFA4, KRTAP2-4, LMOD1, MSMP, TRAPPC14, HNF1A-AS1, MAOB, OR2H2, TMEM141, ENDOV, MT1H,
GDF7, SCGB1C1, AK8, FAM86B3P, SNHG20, ADAP1, UNKL, FBXO27, TRAPPC5, ZBTB8OSP1, LOC100132062, WDTC1, TPTE2P3, C11ORF48, TRPV2, LIME1, SLC67A1, ZNF876P, LTBR, SNX18, MRPS15, CYB5R3, TRIML2, SIK3, NME2,
ALDH4A1, EXOC3L2, TAFA5, NT5DC2, PTP4A2, URM1, RILPL1, ASPHD2, FTHL17, DCAKD, MRPS12, DCAF12L2, GPR153, GJB7, ARL2, PPP1R15A, PADI4, ACOT8, PCDH11Y, HGC6.3, PPM1N, ASB12, NBL1, KGD4, ZNF385D,
FABP6, GALNTL5, LOC100130264, NRN1L, TAOK2, NMUR1, C20orf203, CCDC92, RPS6KA6, ZBTB7B, ZC2HC1C, OR10K1, ABHD17AP4, SDS, FAM229B, FAM43B, SLC27A4, OR4D9, CASKIN1, GPR37L1, NPW, FAM110C, DNLZ, NME2P1, TMEM277P,
SDHAF4, GIPC3, GPX2, OR2W5, CR2, KIAA1143, RTBDN, TP53TG1, LCE3E, MRGPRX1, LRTOMT, FZD9, TBC1D20, GPR3, CCL21, SPRYD7, EPCIP, ATP5PB, VSTM1, RPS19BP1, DUSP8P1, TMEM134, FANCE, SLC41A2, MT1M,
FAM167B, NDUFV3, B9D1, WDR44, HSD17B2, TSR3, RAC3, FAM135B, SPINT3, ZNF556, MRPL36, GREB1, CYCS, APEH, THAP8, SNX24, KCNQ1, POLR2F, TMEM132A, CPS1, DEXI, LINC00839, TESK1, CAPRIN2, FAM215A,
PCBD1, FAM120A2P, ALG1, FLVCR1-DT, PLAAT1, RAPSN, LMBR1, GEMIN7, LOC390760, SYT3, ARRDC1-AS1, MFRP, FBXW5, OR4D2, TSACC, CTXN3, SLC9A7, PADI2, CLEC11A, LAGE3P1, LENEP, DPCD, CT45A6, RIMS3, AIFM2,
ZNF575, CFAP97D1, ULK4P3, CT47A11, SNAI3-AS1, ZNF630, POLR2A, EPHA8, SEC14L5, FMO2, PKP3, TCL6, PRPH2, KLRB1, SEMA7A, NAT14, CD4, NDUFB9, OR13A1, MSL1, WASH3P, SLC35A4, ARHGEF38, MAPK3, CHN1,
CEP170P1, DGKA, SNORC, TNFRSF9, SLC25A13, REG1A, ONECUT3, LYPD6B, DUSP18, SHC1, SLC7A4, SH2D2A, GPS2, CHRNA4, MATK, MGAT5, NDUFA3, ENTPD7, YWHAH-AS1, SPPL2B, DDIT3, GRIN2A, GLTP, GJA10, LINC02693,
RASGRP2, PRR29, HLA-DPB2, IL17A, ADM2, EHD1, RNPC3, OLIG2, MPC1, MT3, TRIM49, NBAS, KRT38, LINGO4, TMEM114, OR5B21, KRT27, MAB21L3, H1-7, UGP2, ABCA8, SRSF12, RIMS4, HPGD, ARHGEF15,
GOT2, KLB, SNHG11, IZUMO4, PDE4C, DNAJB2, RHOXF1, TUBG1, GJA5, CLCN5, SLC5A6, RCAN2, LRRIQ3, HRAS, MIR600HG, FTCD, MRPL55, FLYWCH2, GRM8, MECR, UCN3, GUK1, SFMBT2, PDGFB, NOL6,
NCMAP, POLR2J2, GSTT1, ADAM8, STK16, SRA1, PFKFB1, CREB3L1, ATP5PO, GRK4, PIN1, ZBTB7C-AS2, CHST13, TLCD1, LETM2, LINC02897, PARP3, CD6, FOXL1, UROS, ISX, LOC124685, HACL2, FBXL19, NDUFA12,
CCR10, OXNAD1, CASR, ARC, PLXDC1, MED8, PHETA2, SLC25A26, CDC42EP5, CCDC78, BMS1P12, SLC29A4, OXT, PGAP6, GSG1L, CSMD3, RGS11, INPP5J, C1orf50, TIMM17B, TMEM61, MMP9, TRIM51EP, ZMAT5, CST5,
MAP1LC3BP1, OCEL1, PPIP5K2, MRPL46, UNQ6494, DUX4L3, CFAP119, CDK16, DHH, CDKN2A, BAIAP2L2, DSC1, KANK3, USP26, SDK2, ABHD17AP3, GRK6, PCDHA13, GPI, PIP4P2, ZNF576, ATP8B3, ANK3, TMSB4Y, RPL23AP64,
C17orf67, FBXL15, ASB4, TMEM217, TBC1D3P5, OR2H1, TIMP4, C5orf52, CCNI, SLC28A3, HMHB1, CHLSN, JOSD2, DACT3, CORO6, IGFALS, GPA33, TAL2, REXO1, TSPAN4, OR9G9, DIRAS1, CHCHD4, PRKRIP1, EPHA10,
MTSS2, COA7, TMC7, TRAF1, OR6Y1, RHPN1, USP27X-DT, SPINK7, LRG1, OSBPL1A, CBY3, MAGEA1, PRSS42P, LOC339059, PIP5KL1, TBXA2R, GTSF1, LY6G6F, LURAP1L, MVP, SHISA7, RAB1B, MSANTD1, LHPP, PDE1B,
ZDHHC16, LPCAT2, PTRH1, SNCG, KRTAP10-12, IRX3, PRRT4, CARD18, CCDC196, ZNF157, CATSPER2P1, TRIM64EP, FBXW9, KIF6, LARGE2, KIR2DS4, NKRF, P4HA3, HSPC081, NXPE2, LOC729973, YKT6, TEX44, COLEC10, COX7A2,
IFNL3, TSSK3, LOC728470, ABCA6, WASH2P, SLC6A8, CCN4, RGPD4-DT, TOLLIP, WDR37, ECE2, ZBED10P, SLC67A1-AS, LINC00608, TRIM47, WFDC3, LOC150519, PTP4A3, CPNE7, CPAMD8, PIK3C2G, PNMA5, UNC5B-AS1, WFDC12, IL36G,
CDK3, TIMM23, DCTD, SOD2, ADAMTSL2, ONECUT2, CRB3, KCNV2, DDX11L5, LINC02076, PLEKHA5, PPDPF, FOLR3, OR7G2, SF3A2, EEF2KMT, OLFM2, BEAN1, ZPLD1, PRDM11, ZNF735, JADE2, BCL3, MMD2, LAG3,
C5orf58, CACNG2, ETV4, FOXD2, LINC01559, HYLS1, OR10J5, GUCA1A, TFCP2L1, NKX2-5, DISP2, ANKRD54, DEAF1, NDUFB11, FOXR1, ESM1, FAM241B, SLC25A47, RPL31P11, STEAP1B, MAGEB1, VAT1, MUC4, LSM7, TPPP2,
CDC50B, ZBTB47, LGALS16, LOC148430, OR2A14, IFNA1, STRA13, FERD3L, PARP10, RPUSD1, OPN1MW, PIERCE2, PPP2R2C, ASPG, UPK2, SIPA1L3, WNT9B, STK11IP, C6orf136, NOS3, PTS, CETN4P, RNASE2CP, KIF17, SCGB1A1,
TMEM273, HGSNAT, LFNG, DOCK3, EGFLAM, AADACL4, ZNF496, PLB1, RTN4R, CYP51A1, PIGC, MTMR2, STARD10, PPP1R16B, CPT1B, RNF10, FAM86DP, TLR5, OAZ3, SPMIP6, LCE4A, POLR1HASP, CRLF2, CT45A1, SERPINF2,
ADIPOQ, FTL, SLC26A11, FGF21, LY6S-AS1, SHANK2-AS3, LYZL1, SYDE2, LOC554206, SSC4D, KRT15, RND2, RAB6B, TNP2, MSMB, LOC645752, MYO7A, MT1A, DLAT, COXFA4, PRELID1P1, SMAP1, COX7A1, TXNDC17, UMOD,
FCRL5, TRMT1, HMGCS2, ISM2, SYCE1L, MYO19, MBD3L3, NDUFA2, LINC01126, MYOZ1, NCS1, VASP, FKBP11, ABCC3, GPR45, STRN3, GNMT, PRR4, SLC12A9, MEG3, HYAL3, TFR2, SMR3A, C5orf47, KHDC1L,
NT5M, C2orf76, CMC4, PRLH, ORM2, QRFP, IFFO2, REG1CP, SIKE1, NLRP5, ARHGAP22, SLC34A1, B3GNT4, C11orf42, SLC16A10, NPAP1, VTN, HPCAL4, OCM2, MSANTD3, PPP2R5B, PHLDA3, MMEL1, PRR15, GFUS,
KCNE5, IGSF5, SCLY, MFF, ATP6V0E2, KRTDAP, CTRB1, WASH7P, PLIN5, TRPM2, IRF5, LOC729222, KRTAP2-3, MDFI, FXYD7, ROMO1, KRTAP10-6, CFAP65, TMEM119, TSPEAR-AS2, LOC643201, NKX1-2, ZDHHC3, MRPS34, S100A16,
UBOX5, NDUFA1, GRIK4, MT1L, CCM2L, ZNF613, C5orf46, RELT, GPSM3, DMKN, PRSS30P, OIP5-AS1, TBC1D10B, IFRD2, ACKR5, ZNF788P, SLC4A9, PLAC1, LOC155060, TRIM51G, NAPSA, SYP, KCNT2, P2RX5, LINC00671,
IL1RAP, SMCR8, PIANP, CRISP2, BAAT, ANO9, PRSS56, AIFM3, COA8, ME1, NEURL1, TSC1, LHB, SCGB3A1, PHKG2, LDLRAD4, SLC5A11, RASSF4, WDR81, PCSK1N, CLDN2, MCRIP1, ADSS1, TPH2, SKAP1,
LIPI, RHOQ, CDK5R2, TRPM6, OLIG1, KRTAP10-9, GLT1D1, F7, NIPAL1, SPAG17, TRIM69, DCAF10, PAQR7, CYS1, ZBTB26, DCXR, EGLN2, TBC1D13, P4HA2, NR0B1, DCAF8L2, COL7A1, OR5V1, PWAR5, FLII,
OTC, DRD4, TAS2R39, FKRP, MAFG-AS1, ZFP90, HDDC2, GFRA4, LONP2, GPLD1, UQCRQ, INSL5, DAB1, CDKL4, GBA1LP, EPHB3, PIK3R6, SERGEF, PON3, NCDN, SMIM8, TBKBP1, ASGR1, CFHR4, PNCK,
MADCAM1, CRABP1, SPATA32, PDGFRL, APOE, SAMD3, HELZ2, SHROOM1, PLA2G4F, DDX1, IMP4, TUBA8, MZF1, TSSK1B, PRB3, BBS5, ABHD17A, CCDC169, CACNA1I, NRCAM, PSME3IP1, OAZ2, CLPS, SLC35F1, TMEM74B,
SERPINA6, CSF2RB, DNAJC25, HSD11B1, COX7C, KCNIP3, TTC23L, STRC, PHETA1, UQCRFS1, GORASP1, DDA1, CMTM4, IL10RB-DT, IRX1, TMEM117, CAPN6, SPANXA1, FNDC5, MMP21, SLC7A10, SPRR2E, KCNJ11, GPR155, REEP2,
RPS6KA1, FNIP2, KRTAP10-10, PRAF2, ZNF408, URB1-DT, BNIP3, IGLL3P, USP43, GFRA1, MAT1A, FAR2, PHF12, IL15, KCNQ4, COPS7B, DYNLT1, MGAT4A, SP6, LINC01260, ATP5IF1, OR2J2, KLLN, DLGAP3, ZNF324B,
HIGD1A, BPGM, GYG1, HPS1, LINC01128, FAM86B1, SBK2, JAKMIP1, FZR1, CNIH2, TMEM91, PLEKHN1, CROCCP3, SPSB4, FAM95C, COG6, PSD, SBK1, LOC100128288, ADGRB1, TIMCCP1, TIMM50, PDGFC, LOC642131, CDK20,
DESI1, NUTF2, AATF, MX2, BTBD8, CSHL1, SGSM2, LSM10, STK25, REG1B, POMZP3, LOC393078, OR6N1, TMEM208, ABHD16B, PNMA8B, CDRT15P3, CUL9, TMEM126A, CYP2W1, FCAMR, ABHD1, SLC19A3, CPXM2, FAM138F,
ZNF843, SCARF2, NOL3, CCDC140, OR6K2, FUT1, HIGD2A, GJB1, PROK1, ATP8B2, CEMP1, CCNYL1, TMEM150B

Gene list: central portion of GPi
